Gene set: PMC10293275-41598 2023 37325 MOESM1 ESM.pdf-0-GATA2 GATA2
Species: Homo sapiens
Database: Enrichr library Rummagene transcription factors
Study: PMC10293275
Set type: gene sets mined from supplementary tables of open-access papers
Resource: https://rummagene.com/

Genes (13):
- MKI67 (marker of proliferation Ki-67)
- PLK1 (polo like kinase 1)
- HBD (hemoglobin subunit delta)
- GIMAP5 (GTPase, IMAP family member 5)
- TOP2A (DNA topoisomerase II alpha)
- PRDX1 (peroxiredoxin 1)
- RNF213 (ring finger protein 213)
- PCNA (proliferating cell nuclear antigen)
- CEBPA (CCAAT enhancer binding protein alpha)
- H2AZ1 (H2A.Z variant histone 1)
- HBB (hemoglobin subunit beta)
- CENPE (centromere protein E)
- MPO (myeloperoxidase)
